Organism: Sus scrofa
Source: Gene Ontology annotations
Aspect: biological process
Evidence codes: IBA biological aspect of ancestor; IEA electronic annotation; ISS sequence or structural similarity

Genes annotated directly (1):
- MED1 (mediator complex subunit 1): involved in, ISS; IEA

Genes annotated directly: involved in, IBA (11):
F1RII5, HBA, A0A287BS91, P04246, HBZ, HBB, HBQ1, HBE1, HBM, LOC110259958, P02009

Genes annotated directly: involved in, IEA (5):
GATA1, ABCB10, DMTN, SH2B3, LYAR

Further genes annotated to more specific terms (5):
- NEMP1 (nuclear envelope integral membrane protein 1)
- PLEK2 (pleckstrin 2)
- SMIM1 (small integral membrane protein 1)
- TENT4B (terminal nucleotidyltransferase 4B)
- ZBTB7A (zinc finger and BTB domain containing 7A)

GO term: erythrocyte development
The process whose specific outcome is the progression of an erythrocyte over time, from its formation to the mature structure.
Identifier: GO:0048821
Synonyms: RBC development; red blood cell development
Parent terms: is a myeloid cell development; part of erythrocyte differentiation
Child terms with annotated genes: erythrocyte maturation (4); enucleate erythrocyte development (2); nucleate erythrocyte development (1)
